# GOMF_MOLECULAR_SEQUESTERING_ACTIVITY

Organism: Mus musculus
Source: MSigDB 2026.2.Mm, GO molecular function

molecular sequestering activity

Members (113):
Ackr2, Adarb2, Brap, C1ra, C1rb, Cabp1, Calm1, Calm2, Calm3, Calr, Casq1, Casq2, Castor1, Cd46, Cd59a, Cd59b, Cd69, Cdkn1a, Cer1, Clu, Csn1s1, Ctla4, Ctnnd1, Dand5, Dbn1,
Ddx56, Dzip1, Epn1, Erfe, Flna, Frmd6, Fstl4, Gabarap, Gopc, Gpr182, Grem1, Grem2, Hrc, Hspa5, Hspbp1, Ifit1, Ifit1bl1, Ifit1bl2, Ikbip, Impact, Inha, Inhba, Insig1, Insig2, Kifbp,
Laptm5, Lcn2, Lrrc15, Mdfi, Mgrn1, Myt1l, Naglu, Nbl1, Nck1, Nfkb1, Nfkbia, Nfkbie, Nosip, Npr3, Pdcd5, Pfn1, Plin1, Prdx4, Pxn, S100a7a, Sag, Sdcbp, Sec14l1, Sesn2, Sfn,
Slc39a4, Smad6, Smo, Snca, Spi1, Sqstm1, Sri, Stat3, Stk11ip, Sufu, Tacc3, Tarbp2, Thra, Tmc8, Tmsb10, Tmsb15a, Tmsb15b1, Tmsb15b2, Tmsb4x, Tnfaip8, Tnfrsf10b, Trem1, Trim15, Tssc4, Ttc36,
Ttr, Upf3a, Usp9x, Vopp1, Wdr44, Xaf1, Ywhab, Ywhae, Ywhag, Ywhaz, Zar1, Znfx1, Znrd2

Exact source: GO:0140313
